Organism: Rattus norvegicus
Source: miEAA, GO Annotations indirect mature

microRNAs (1):
- rno-miR-30c-5p

microRNA set: regulation of cell communication by electrical coupling involved in cardiac conduction (GO:1901844)
